OMIM Gene-Disease Associations
Organism: Homo sapiens
Source: Harmonizome
Disease- or phenotype-causing gene mutations for heritable human diseases or phenotypes curated from biomedical publications

?leukemia, acute myeloid: CEBPA
{dermatitis, atopic, susceptibility to, 3}: ATOD3
alpha-thalassemia myelodysplasia syndrome, somatic: ATRX
carcinoid tumor of lung: MEN1
myelodysplasia and leukemia syndrome with monosomy 7: SAMD9L
arrhythmogenic right ventricular dysplasia 2: RYR2
deafness, autosomal dominant 2a: KCNQ4
neuropathy, hereditary motor and sensory, russe type: HK1
pseudoxanthoma elasticum-like disorder with multiple coagulation factor deficiency: GGCX
mucolipidosis iii alpha/beta: GNPTAB
charcot-marie-tooth disease, type 1f: NEFL
branched-chain ketoacid dehydrogenase kinase deficiency: BCKDK
{inflammatory bowel disease 7}: IBD7
syndactyly, type iii: GJA1
{diabetes mellitus, type 2, susceptibility to}: KCNJ11, TCF7L2
deafness, autosomal dominant 53: DFNA53
?muscular dystrophy, limb-girdle, type 2r: DES
ventricular fibrillation, paroxysmal familial, 2: DPP6
autoimmune disease, multisystem, infantile-onset: STAT3
multiple fibroadenomas of the breast: PRLR
malignant fibrous histiocytoma: MFHAS1
  Undifferentiated pleomorphic sarcoma (UPS) is an aggressive sarcoma of soft tissues or bone that can arise from any part of the body, clinically presenting as swelling, mass, pain, pathological fracture and occasional systemic features and is characterized by high local recurrence and significant metastasis. (Orphanet Rare Disease Ontology, Orphanet_2023)
paroxysmal nocturnal hemoglobinuria, somatic: PIGA
otosclerosis 3: OTSC3
endotoxin hyporesponsiveness: TLR4
epidermolysis bullosa simplex, koebner type: KRT14, KRT5
  Non-Dowling-Meara generalized epidermolysis bullosa simplex, formerly known as epidermolysis bullosa simplex, Köbner type (EBS-K) is a generalized basal subtype of epidermolysis bullosa simplex (EBS, see this term) characterized by non-herpetiform blisters and erosions arising in particular at sites of friction. (Orphanet Rare Disease Ontology, Orphanet_79399)
{pseudofolliculitis barbae, susceptibility to}: KRT75
spinal muscular atrophy-1: SMN1
?anemia, sideroblastic, pyridoxine-refractory, autosomal recessive: GLRX5
vitamin k-dependent clotting factors, combined deficiency of, 1: GGCX
mental retardation, autosomal recessive 46: NDST1
